# positive regulation of organelle assembly

Organism: Gallus gallus
Source: Gene Ontology annotations
Aspect: biological process
Evidence codes: IEA electronic annotation

Any process that activates or increases the frequency, rate or extent of organelle assembly.

Genes annotated directly (3):
- CENPJ (centromere protein J): involved in, IEA
- CEP120 (centrosomal protein 120): involved in, IEA
- STX18 (syntaxin 18): involved in, IEA

Further genes annotated to more specific terms (45):
PAN3 CUL3 CNOT1 TRIM32 PIP4K2A USP33 IFT20 A0A3Q2UD49 MAPK15 WRAP73 SASS6 RABL3 SEPTIN9 VPS4B CEP135 CCP110 MNS1 SDC4 LRSAM1 A0A8V0YN14 RBX1 ATM CCDC88A KCTD10 SNX4
PAN2 SNX18 RAB3GAP2 CROCC NUP62CL SDC1 SNX7 DYNC1H1 SEPTIN7 SDCBP POC1B IFT88 ELAPOR1 TAPT1 STIL NUMA1 KCTD17 ZMYND10 RAB11FIP3 PIP4K2C

Identifier: GO:1902117
Synonyms: up regulation of organelle assembly; up-regulation of organelle assembly; upregulation of organelle assembly
Parent terms: is a positive regulation of organelle organization; is a positive regulation of cellular component biogenesis; is a regulation of organelle assembly
Regulates: positively regulates organelle assembly
Child terms with annotated genes: positive regulation of cytoplasmic mRNA processing body assembly (3); positive regulation of cilium assembly (20); positive regulation of centriole replication (6); positive regulation of extracellular exosome assembly (3); positive regulation of spindle assembly (3); positive regulation of autophagosome assembly (11)
